allodynia
Rattus norvegicus, Rat Genome Database, Mammalian Phenotype annotations

condition in which nonpainful stimuli evoke a pain sensation

Identifier: MP:0003177
Parent terms: is a abnormal pain threshold

Genes whose perturbation gives this phenotype (1):
- Gla (galactosidase, alpha): PMID:29563343
